Phenotype: patchy coloration
Species: Caenorhabditis elegans
Database: WormBase phenotype annotations
Description: Animals exhibit an uneven distribution of biochromes or any other substances that cause disparate transparency/translucency compared to control animals.
Identifier: WBPhenotype:0001029
Parent terms: is a organism pigmentation phenotype

Genes whose perturbation gives this phenotype (106):
- pro-1 (Pre-rRNA-processing protein pro-1): (RNAi) WBPaper00005654
- npp-21 (TPR_MLP1_2 domain-containing protein): (RNAi) WBPaper00005654
- rps-29 (Small ribosomal subunit protein uS14): (RNAi) WBPaper00005654
- pigb-1 (Mannosyltransferase): (RNAi) WBPaper00005654
- marc-2 (RING-CH-type domain-containing protein): (RNAi) WBPaper00005654
- laat-1 (Lysosomal amino acid transporter 1): (RNAi) WBPaper00005654
- eif-1 (SUI1 domain-containing protein): (RNAi) WBPaper00005654
- Y53C12B.1 (U3 small nucleolar RNA-associated protein 13 C-terminal domain-containing protein): (RNAi) WBPaper00005654
- tsr-2 (Pre-rRNA-processing protein TSR2 homolog): (RNAi) WBPaper00005654
- rbmx-2 (RRM domain-containing protein): (RNAi) WBPaper00005654; (RNAi) WBPaper00036429
- bop-1 (Ribosome biogenesis protein BOP1 homolog): (RNAi) WBPaper00005654
- popl-7 (Protein kish): (RNAi) WBPaper00005654
- nfu-1 (NFU1 iron-sulfur cluster scaffold homolog, mitochondrial): (RNAi) WBPaper00005654
- mct-6 (Major facilitator superfamily (MFS) profile domain-containing protein): (RNAi) WBPaper00005654
- mdt-30 (Glutamine/asparagine-rich protein mdt-30): (RNAi) WBPaper00005654
- F37B12.3 (ditrans,polycis-polyprenyl diphosphate synthase): (RNAi) WBPaper00005654
- F07E5.5 (CCHC-type domain-containing protein): (RNAi) WBPaper00005654; (RNAi) WBPaper00036429
- toe-1 (HEAT repeat-containing protein 1 homolog): (RNAi) WBPaper00005654; (RNAi) WBPaper00036429
- gadr-4 (uncharacterized protein): (RNAi) WBPaper00005654
- sams-1 (putative S-adenosylmethionine synthase 1): (RNAi) WBPaper00005654
- pbs-3 (Proteasome subunit beta type-3): (RNAi) WBPaper00005654
- ulp-4 (Ubiquitin-like protease 4): (RNAi) WBPaper00005654
- tln-1 (FERM domain-containing protein;I/LWEQ domain-containing protein;Talin central domain-containing protein): (RNAi) WBPaper00005654
- rpl-10L (Large ribosomal subunit protein uL16): (RNAi) WBPaper00005654
- C41C4.16 (ncRNA): (RNAi) WBPaper00005654
- rps-15A (Ribosomal Protein, Small subunit): (RNAi) WBPaper00005654
- gss-1 (Glutathione synthetase): (RNAi) WBPaper00005654
- cam-1 (Tyrosine-protein kinase receptor cam-1): (RNAi) WBPaper00005654
- dohh-1 (Deoxyhypusine hydroxylase): (RNAi) WBPaper00005654; (RNAi) WBPaper00036429
- B0412.6 (ncRNA): (RNAi) WBPaper00005654
- garr-1 (putative H/ACA ribonucleoprotein complex subunit 1-like protein): (RNAi) WBPaper00005654
- ZK856.19 (uncharacterized protein): (RNAi) WBPaper00005654
- eat-3 (Dynamin-like GTPase OPA1, mitochondrial): (RNAi) WBPaper00005654
- Y57A10A.27 (Armadillo repeat-containing protein 4): (RNAi) WBPaper00005654
- ZK856.11 (putative RNA-binding protein EIF1AD): (RNAi) WBPaper00005654
- Y77E11A.7 (Dynein heavy chain;Dynein heavy chain 1, axonemal;PHD finger protein 10;SET domain-containing protein): (RNAi) WBPaper00005654
- dpy-10 (Cuticle collagen dpy-10): (RNAi) WBPaper00005654
- T01B7.5 (Sas10 C-terminal domain-containing protein): (RNAi) WBPaper00005654
- rpl-37A (Large ribosomal subunit protein eL43): (RNAi) WBPaper00005654
- cct-2 (T-complex protein 1 subunit beta): (RNAi) WBPaper00005654
- ZK1127.4 (Protein BCCIP homolog): (RNAi) WBPaper00005654
- F55F10.1 (Midasin;VWFA domain-containing protein): (RNAi) WBPaper00005654
- rrp-8 (Ribosomal RNA-processing protein 8): (RNAi) WBPaper00005654
- crn-3 (Exosome complex component 10 homolog): (RNAi) WBPaper00005654
- H06I04.3 (Putative rRNA methyltransferase;rRNA methyltransferase): (RNAi) WBPaper00005654
- B0412.7 (ncRNA): (RNAi) WBPaper00005654
- cyh-1 (Cyclin-H): (RNAi) WBPaper00005654
- rpl-22 (Large ribosomal subunit protein eL22): (RNAi) WBPaper00005654
- Y57E12AL.1 (Serine incorporator 1): (RNAi) WBPaper00005654
- B0250.7 (DUF4258 domain-containing protein): (RNAi) WBPaper00005654
- ufd-1 (Ubiquitin fusion degradation protein 1 homolog): (RNAi) WBPaper00005654
- gtf-2E1 (HTH TFE/IIEalpha-type domain-containing protein): (RNAi) WBPaper00005654
- F42A8.1 (uncharacterized protein): (RNAi) WBPaper00005654
- T22H9.1 (rRNA biogenesis protein RRP36): (RNAi) WBPaper00005654
- rpl-5 (Large ribosomal subunit protein uL18): (RNAi) WBPaper00005654
- C41C4.17 (ncRNA): (RNAi) WBPaper00005654
- T14B4.19 (Tantalus domain-containing protein): (RNAi) WBPaper00005654
- Y41C4A.9 (Digestive organ expansion factor homolog): (RNAi) WBPaper00005654
- nsun-1 (26S rRNA (cytosine-C(5))-methyltransferase nsun-1): (RNAi) WBPaper00005654
- Y62E10A.24 (Ribonuclease P protein subunit p20): (RNAi) WBPaper00005654
- let-858 (Pre-mRNA-splicing factor CWC22 homolog): (RNAi) WBPaper00005654
- tftc-3 (TPR_REGION domain-containing protein): (RNAi) WBPaper00005654
- W07E6.5 (G_PROTEIN_RECEP_F2_4 domain-containing protein): (RNAi) WBPaper00005654
- F54C9.12 (ncRNA): (RNAi) WBPaper00005654
- let-355 (RNA helicase): (RNAi) WBPaper00005654
- C24G6.8 (putative peptidyl-tRNA hydrolase 2): (RNAi) WBPaper00005654
- Y41D4B.11 (DUF1014-domain-containing protein): (RNAi) WBPaper00005654
- gpch-1 (G patch domain-containing protein 1 homolog): (RNAi) WBPaper00036429
- ZK1127.5 (putative RNA 3'-terminal phosphate cyclase-like protein): (RNAi) WBPaper00005654
- cec-2 (Chromo domain-containing protein): (RNAi) WBPaper00005654
- arp-1 (Actin): (RNAi) WBPaper00005654
- iff-2 (Eukaryotic translation initiation factor 5A-2): (RNAi) WBPaper00005654
- gakh-1 (Protein kinase domain-containing protein): (RNAi) WBPaper00005654
- F29A7.6 (Protein F29A7.6): (RNAi) WBPaper00005654
- Y49F6B.2 (Fcf2 pre-rRNA processing C-terminal domain-containing protein): (RNAi) WBPaper00005654
- rplp-2.2 (Large ribosomal subunit protein P2): (RNAi) WBPaper00005654
- Y92H12BL.1 (TRAM domain-containing protein;Threonylcarbamoyladenosine tRNA methylthiotransferase): (RNAi) WBPaper00005654
- T24B8.7 (UBA domain-containing protein): (RNAi) WBPaper00005654
- C42C1.3 (Ovule protein): (RNAi) WBPaper00005654
- nst-1 (Guanine nucleotide-binding protein-like 3 homolog): (RNAi) WBPaper00005654; (RNAi) WBPaper00036429
- snpc-1.1 (snRNA-activating protein complex subunit 1): (RNAi) WBPaper00005654
- tag-151 (Pre-rRNA-processing protein TSR1 homolog): (RNAi) WBPaper00005654
- crn-5 (Exosome complex component RRP46 homolog): (RNAi) WBPaper00005654
- ZK546.19 (uncharacterized protein): (RNAi) WBPaper00005654
- pro-2 (Nucleolar complex protein 2 homolog): (RNAi) WBPaper00005654
- gtf-2H1 (BSD domain-containing protein): (RNAi) WBPaper00005654; (RNAi) WBPaper00036429
- rpl-8 (Large ribosomal subunit protein uL2): (RNAi) WBPaper00005654
- ZK546.18 (ncRNA): (RNAi) WBPaper00005654
- blmp-1 (B lymphocyte-induced maturation protein 1 homolog): (RNAi) WBPaper00005654
- gldi-1 (NLE domain-containing protein;WD_REPEATS_REGION domain-containing protein): (RNAi) WBPaper00005654
- rsp-7 (putative splicing factor, arginine/serine-rich 7): (RNAi) WBPaper00005654
- ifg-1 (MIF4G domain-containing protein): (RNAi) WBPaper00005654
- mop-25.2 (MO25-like protein 2): (RNAi) WBPaper00005654
- pno-1 (RNA-binding protein pno-1): (RNAi) WBPaper00005654
- nhr-61 (Nuclear hormone receptor family member nhr-61;Nuclear receptor): (RNAi) WBPaper00005654
- hlh-12 (Helix-loop-helix protein hlh-12): (RNAi) WBPaper00005654
- popl-4 (Ribonuclease P protein subunit p29): (RNAi) WBPaper00005654
- mdt-4 (Mediator of RNA polymerase II transcription subunit 4): (RNAi) WBPaper00005654
- pdcd-2 (MYND-type domain-containing protein): (RNAi) WBPaper00005654
- F25H8.2 (H/ACA ribonucleoprotein complex non-core subunit NAF1): (RNAi) WBPaper00005654
- ulp-2 (Ubiquitin-like protease 2;Ubiquitin-like protease family profile domain-containing protein): (RNAi) WBPaper00005654
- Y17G7B.18 (putative RNA methyltransferase Y17G7B.18): (RNAi) WBPaper00005654
- rbm-28 (RRM domain-containing protein): (RNAi) WBPaper00005654
- K04C2.2 (DNA polymerase V): (RNAi) WBPaper00005654
- cct-4 (T-complex protein 1 subunit delta): (RNAi) WBPaper00005654
- cct-8 (CCT-theta;T-complex protein 1 subunit theta): (RNAi) WBPaper00005654
